P10
Caenorhabditis elegans, Alliance of Genome Resources curated wild-type expression

The tenth (count from anterior-most) of twelve postembryonic blast cells for ventral cord motorneurons, ventral hypodermis, vulva, male preanal ganglion; ventral hypodermis in L1.

Identifier: WBbt:0006779
Parent terms: is a ventral cord blast cell

Genes expressed here (34):
- apr-1 (Adenomatous polyposis coli protein;Adenomatous polyposis coli protein-related protein 1): (Nematoda Life Stage, immunohistochemistry) PMID:10766743
- ceh-20 (Homeobox protein ceh-20): (Nematoda Life Stage, in situ reporter) PMID:15750187
- cul-2 (Cullin-2): (Nematoda Life Stage, immunohistochemistry) PMID:10587644
- cye-1 (G1/S-specific cyclin-E): (Nematoda Life Stage, immunohistochemistry) PMID:12606285
- daf-12 (Nuclear hormone receptor HR3;Nuclear hormone receptor family member daf-12): (Nematoda Life Stage, in situ reporter) PMID:10859169
- daf-3 (Smad protein daf-3): (Nematoda Life Stage, in situ reporter) PMID:9334330
- dpy-19 (C-mannosyltransferase dpy-19): (Nematoda Life Stage, in situ reporter) PMID:11023868
- dpy-7 (Cuticle collagen dpy-7): (Nematoda Life Stage, in situ reporter) PMID:9121480
- egl-18 (Putative transcription factor egl-18): (Nematoda Life Stage, in situ reporter) PMID:14975731
- elt-3 (Transcription factor elt-3): (Nematoda Life Stage, immunohistochemistry) PMID:10191044
- ets-4 (Transcription factor ets-4): (Nematoda Life Stage, in situ reporter) PMID:11175356
- hbl-1 (C2H2-type domain-containing protein;Hunchback-like protein): (Nematoda Life Stage, in situ reporter) PMID:9917360; (Nematoda Life Stage, in situ reporter) PMID:12737800
- hlh-3 (Helix-loop-helix protein 3): (Nematoda Life Stage, in situ reporter) PMID:18586090
- let-502 (Rho-associated protein kinase let-502): (Nematoda Life Stage, in situ reporter) PMID:10208747
- let-70 (Ubiquitin-conjugating enzyme E2 2): (Nematoda Life Stage, in situ reporter) PMID:8670823
- lin-14 (Protein lin-14): (Nematoda Life Stage, immunohistochemistry) PMID:2922060
- lin-39 (Homeobox protein lin-39): (Nematoda Life Stage, in situ reporter) PMID:16412617
- lpr-1 (Lipocalin domain-containing protein;Lipocln_cytosolic_FA-bd_dom domain-containing protein): (Nematoda Life Stage, in situ reporter) PMID:19269285
- mab-5 (Homeobox protein mab-5): (Nematoda Life Stage, immunohistochemistry) PMID:8103754
- nhr-25 (Nuclear hormone receptor family member nhr-25): (Nematoda Life Stage, in situ reporter) PMID:10772806
- nhr-40 (Nuclear hormone receptor family member nhr-40): (Nematoda Life Stage, in situ reporter) PMID:16920335
- pax-3 (Paired box protein 3 homolog): (L1 larva Ce, in situ reporter) PMID:26953187
- plx-1 (Sema domain-containing protein): (Nematoda Life Stage, in situ reporter) PMID:11959816
- plx-2 (Plexin-2): (Nematoda Life Stage, in situ reporter) PMID:17507686
- pry-1 (Axin-like protein pry-1): (Nematoda Life Stage, in situ reporter) PMID:12023307
- psa-3 (Transcriptional coregulator psa-3): (Nematoda Life Stage, in situ reporter) PMID:16824957
- qua-1 (Protein qua-1): (Nematoda Life Stage, in situ reporter) PMID:16502424
- ref-2 (Zinc finger transcription factor ref-2): (Nematoda Life Stage, immunohistochemistry) PMID:12091304; (Nematoda Life Stage, in situ reporter) PMID:17244357; 1 more
- unc-40 (Netrin receptor unc-40): (Nematoda Life Stage, in situ reporter) PMID:8861903
- unc-6 (Netrin unc-6): (Nematoda Life Stage, in situ reporter) PMID:20382828; (Nematoda Life Stage, in situ reporter) PMID:8562088
- unc-73 (CRAL-TRIO domain-containing protein;DH domain-containing protein;Rho guanine nucleotide exchange factor 26;Triple functional domain protein): (Nematoda Life Stage, in situ reporter) PMID:16140983; (Nematoda Life Stage, in situ reporter) PMID:9529254
- unc-83 (KASH domain-containing protein;Nuclear migration protein unc-83): (Nematoda Life Stage, immunohistochemistry) PMID:11748140
- vab-15 (Homeobox protein vab-15): (Nematoda Life Stage, in situ reporter) PMID:11333230
- wrt-8 (Warthog protein 8 N-product): (Nematoda Life Stage, in situ reporter) PMID:10523520
